microRNA set: HACD2
Species: Homo sapiens
Database: miEAA, miRTarBase mature

microRNAs (67):
- hsa-miR-939-3p
- hsa-miR-6799-5p
- hsa-miR-940
- hsa-miR-4723-5p
- hsa-miR-4692
- hsa-miR-193b-3p
- hsa-miR-2392
- hsa-miR-1-3p
- hsa-miR-1275
- hsa-miR-4665-5p
- hsa-miR-4514
- hsa-miR-6722-3p
- hsa-miR-4762-5p
- hsa-miR-6827-3p
- hsa-miR-340-3p
- hsa-miR-6511a-5p
- hsa-miR-766-5p
- hsa-miR-3605-5p
- hsa-miR-4478
- hsa-miR-7160-5p
- hsa-miR-612
- hsa-miR-3929
- hsa-miR-329-3p
- hsa-miR-1205
- hsa-miR-766-3p
- hsa-miR-362-3p
- hsa-miR-4722-5p
- hsa-miR-4673
- hsa-miR-6132
- hsa-miR-6880-5p
- hsa-miR-4668-5p
- hsa-miR-665
- hsa-miR-196a-3p
- hsa-miR-6849-3p
- hsa-miR-485-5p
- hsa-miR-4649-3p
- hsa-miR-7111-5p
- hsa-miR-6501-3p
- hsa-miR-4645-5p
- hsa-miR-1827
- hsa-miR-5698
- hsa-miR-6808-5p
- hsa-miR-1247-3p
- hsa-miR-1910-3p
- hsa-miR-6851-5p
- hsa-miR-5189-5p
- hsa-miR-4525
- hsa-miR-335-5p
- hsa-miR-205-3p
- hsa-miR-6860
- hsa-miR-661
- hsa-miR-3187-5p
- hsa-miR-6893-5p
- hsa-miR-6870-5p
- hsa-miR-625-5p
- hsa-miR-607
- hsa-miR-3689d
- hsa-miR-5010-5p
- hsa-miR-6134
- hsa-miR-6894-5p
- hsa-miR-1285-3p
- hsa-miR-6884-5p
- hsa-miR-1909-3p
- hsa-miR-6836-5p
- hsa-miR-6825-5p
- hsa-miR-3148
- hsa-miR-3671
